CD8 T cells, Lung
Homo sapiens, singleCellBase

Subtypes: T-CELL 2; T-CELL 4; T-CELL 5; T-CELL 8; CD8B, CD8A, PF4, PRR5, SF1, LIME1, DJB1, ARHGAP8, GZMM, SLC16A7, SFRS7, APBA2, C4orf15, LEPROTL1, ZFP36L2, GADD45A, MYST3, ZEB1, ZNF609, C12orf47, THUMPD1, VAMP2, ZNF91, ZNF22, TMC6, FLT3LG, CDKN2AIP, TSC22D3, TBCC, RBM3, ABT1, C19orf6, CAMLG, PPP1R2, AES; Cyt
Papers: Phenotype molding of stromal cells in the lung tumor microenvironment | Dissecting intratumoral myeloid cell plasticity by single cell RNA-seq | Host-Viral Infection Maps Reveal Signatures of Severe COVID-19 Patients | Single-cell transcriptome and antigen-immunoglobin analysis reveals the diversity of B cells in non-small cell lung cancer | IL-18BP is a secreted immune checkpoint and barrier to IL-18 immunotherapy
Tissue: Lung

Markers, PMID 29988129 (2):
KLRC1, TRDC

Markers, PMID 29988129 (3):
HAVCR2, CCL4L2, LAG3

Markers, PMID 29988129 (1):
GZMK

Markers, PMID 29988129 (11):
PCLAF, MKI67, ZWINT, NUSAP1, RRM2, H4C3, TK1, CDK1, PCNA, HMGB2, TYMS

Markers, PMID 31033233 (1):
XK

Markers, PMID 32479746 (2):
GNLY PRF1

Markers, PMID 32479746 (2):
GZMA, GZMK

Markers, PMID 32479746 (3):
CD8A, Trm, ZNF683

Markers, PMID 32580738 (3):
CD3E, CD8A, CD8B

Markers, PMID 32581358 (4):
- CD3E (CD3 epsilon subunit of T-cell receptor complex)
- CD8A (CD8 subunit alpha)
- IL18BP (interleukin 18 binding protein)
- PDCD1 (programmed cell death 1)
